22q11.2 duplication syndrome
Homo sapiens, Enrichr library Rare Diseases AutoRIF ARCHS4 Predictions

Set type: genes associated with a disease
Resource: https://amp.pharm.mssm.edu/geneshot/

Genes (200):
UPF1, LMNB2, UBE2O, DHX37, CHAF1A, FUS, ATP2A2, UBAC1, CHERP, CDC25A, SMARCD1, SREBF2, SUGP2, UBTF, UBQLN4, CPED1, LONP1, MTOR, HOXB9, CMTR1, HUWE1, UBA2, SF3A2, PRR12, PI4KAP2,
KDM1A, DGCR8, EP400, SSRP1, HNRNPA3, BCOR, CNOT1, E2F1, ILF3, URB1, TNPO2, EIF4G1, MAN2A2, NSD2, NUP214, SBF1, TRAP1, KMT2B, PRKDC, MICAL3, KIFC1, KDM3B, TCOF1, ADAMTSL4, CKAP5,
NUP205, KIF2C, CDT1, HIRA, POLD1, SCRIB, CRKL, PI4KA, MED15, FBXL19, NOC2L, ATXN2L, NOP9, TICRR, INCENP, KPNB1, RCC2, DCAF15, USP19, LMNB1, CDK5RAP2, AARS1, AKAP8L, MYBL2, SMC1A,
TOMM20, SUPT6H, POLE, GTF3C1, CPSF7, INPPL1, GATAD2A, TAOK2, DDB1, REXO1, DVL1, AP3D1, POM121, KAT2A, BLTP2, SMG5, CCAR2, USP24, REPIN1, WASH5P, EIF3B, ZC3H7B, WDR5, ABL1, MAZ,
SF3B3, NELFB, TRRAP, MTA1, SLC6A8, MYBBP1A, SRRM2, MAPK1, TRIM28, PLCG1, NUP153, ADAMTS14, PRRC2B, ZNF768, CABIN1, EEF2, SMPD4, CLUH, WNK1, PPP5C, U2AF2, OBSCN, PCNT, MDC1, PARP1,
CHD4, HNRNPU, MCM2, MCM3AP, ALDH1A2, KCNH2, PTBP1, HCFC1, DAZAP1, HERC2, TOP3B, NEURL4, INTS1, CEP85, PKMYT1, MFN2, HK1, SETD1A, SYMPK, FAM168B, KDM5C, CNOT3, BAG6, ABCB10P4, POLRMT,
SNRNP200, PRPF19, ARHGAP35, VARS1, MYO18A, PRRC2A, CIZ1, MCM7, RNF40, HNRNPL, UBR4, CARM1, PPIL2, NUP210, SENP3, STRN, HECTD4, HTT, CIT, CBS, GLYR1, PRAME, SRCAP, MAST2, TAF15,
ZNF592, ATAD3A, CDC45, PBX2, NPLOC4, KHSRP, PABPC4, RAC3, ANKRD52, MDN1, CAD, PHF19, CDK16, PSMD3, YBX1, PRPF8, STRN4, HNRNPUL1, CPSF1, GCN1, TCF20, FOXO4, DHX30, ACIN1, DIDO1
